# AUGUAAC

Organism: Rattus norvegicus
Source: miEAA, miRBase Seed family mature

microRNAs (1):
rno-miR-411-3p
